ZNF416 (zinc finger protein 416)
Homo sapiens, ChEA3 tissue library, breast

Content: genes co-expressed with the factor in samples of this tissue

Co-expressed genes (300):
WNT10A, RP11-671E7.1, ZNF749, BCRP9, RP11-46I8.1, RP13-228J13.10, RP11-561B11.1, RP11-451O18.1, PRAMEF29P, LELP1, BX682235.1, XXYAC-YR12DB5.1, MUPP, IL6RP1, AC005008.3, HTR3D, RP11-555H23.1, CTD-2017D15.1, COL11A2P1, HMGN2P19, CTC-412M14.6, RP11-8L8.1, RNPS1P1, OR5G1P, PRPF19P1,
ZNF335, SEC14L2, OR9G3P, MED15P3, PAXBP1P1, SERPINA7P1, ALOX12P1, OSTCP2, PRADC1P1, RP11-972P1.8, IGLC4, CXCR3, TREML5P, TAAR4P, NXF5, FRMD8P1, BFSP2, RP11-641A6.5, RP11-101B14.1, ADGRF5P2, RP11-221H10.2, IGHV1OR21-1, TULP3P1, RP11-109E12.4, RP11-379P1.4,
WHRN, NDUFB4P4, MTCO3P46, IFNA13, IGLV3-31, POLR2KP2, DUTP4, RP1-229K20.8, RP11-406A20.5, ATP5PDP4, TRBV2, KB-288A10.19, MTND4LP21, TMEM81, OR4S1, ARB2BP, KRT18P13, OR5M1, RNF113A, KRTAP4-7, TNPO1P1, RPS26P21, CTD-2564P9.3, RP11-134K13.2, MTAPP1,
CIAO2AP1, GPR33, LRWD1, DDTP1, GRXCR1, AC244489.1, RP11-330M2.3, IQCF6, SUMO2P7, CYCSP32, FNBP1P1, RPL12P44, NEUROD6, RP1-229K20.9, NSFL1C, NPIPA8, NOX3, BPY2, BPY2B, BPY2C, AC073464.6, RP11-382N13.6, UBE2L4, CBY2, TRAV8-6,
EEF1A1P19, BACH2, METTL17, KCTD2, USP17L1, SNX11, CFL1P6, TPT1P5, CHRNB3, FAM186A, ST13P18, ZNF418, ABRA, MTND5P41, RTP5, RP11-456A14.1, OR7E149P, USP38, RP11-727F15.14, IFITM4P, RP11-627D16.2, ZSCAN26, AC108039.3, THEMIS3P, TRBV3-1,
RP11-748H22.2, RPS20P22, ZBTB49, PTDSS1, ZNF971P, CAMK4, GZMOP, RP1-305G21.1, KCTD5, SYT11, RP11-420K14.3, RPL10AP3, TPT1P7, RPSAP61, GAPDHP41, KIF21B, HCLS1, ATP6V1F, HNRNPA1P34, RPSAP42, RP11-23F23.3, PCDHB19P, ZNF92P1Y, RPSAP4, CLDN18,
OR2I1, BCL7B, RP11-393N4.2, RPL17P2, RP11-373E16.1, UCMA, GHRL, RPSAP18, LAIR2, ZNF807P, N4BP1, HERC3, CST12P, CEP120, PRAMEF9, RPL23AP60, RP11-136H13.2, RP11-435F17.3, USP32P3, DUXAP11, OR51A10P, IL6STP1, OR8B6P, RP1-168P16.3, GZMA,
BOD1P1, RP11-574F21.3, IFNL1, RP4-635A23.3, CYTH2, OFD1P15Y, NECAP1, RP1-13D10.3, REEP1, RP11-226L15.1, CNIH3, COX4I1P2, RP11-646D13.1, RP11-747H12.5, PIGHP1, PPY2P, ELMO2, GFI1, RPL14P1, YTHDF2, RP11-113D19.9, RP11-690I21.3, RP11-338C15.2, STAT4, RP11-77K12.1,
CTC-250P20.2, MYL6P4, RBBP8P1, TP53RK, TMEM221, RPL17P44, HORMAD2, AGPS, PABPC1P9, RPSAP76, ZNF137P, DDX59, NDUFS3, RPL21P11, EIF4EP4, INPP5K, ABHD17B, ZNF735, RP11-24C14.1, WASF4P, RP11-618P13.1, ZNF134, AC006538.4, IL9R, F11R,
AC134915.1, PPIAP33, PRPS1, PIWIL2, PPIAP15, RP13-685P2.8, TOE1, PHF5AP1, CTD-2331H12.8, RPS2P7, PP2D1, THEM7P, RP11-38C17.1, OR8B7P, FAM209B, SPRYD7, VN1R46P, ZNF561, RPSAP74, NCAPH2, SUGP1, RP11-19G24.2, RNF34, TNRC18P3, RPL15P21,
ADNP2, C14orf119, AC087499.5, RPEP3, SFT2D3, RP13-235E23.1, RPL5P32, TPT1P10, HSPH1, OR12D2, NOP56P1, RP11-97C18.1, STAT5B, RP11-397G5.2, RP11-290D2.5, RP4-725G10.3, SDCBPP3, TRIM53CP, LENEP, THUMPD3P1, KLRG1, RPSAP47, EEF1A1P1, RP11-956J14.2, RP11-108F13.2,
RPL23AP71, ZNF141, RP4-742C19.12, RAD51, PPP4R1L, STAM, PKMP1, RP3-399J4.4, RP11-635N19.2, TAS2R62P, RPSAP21, RP11-12J10.3, RP11-325L12.5, MRPL44, RP11-599B13.6, HNRNPA1P21, MAT2A, RBM17P2, MUC22, NRBF2, RPSAP19, RP1-317E23.6, NHEJ1, RP11-325E5.4, ADO
